GO term: cell wall macromolecule catabolic process
Species: Gallus gallus
Database: Gene Ontology annotations
Description: The chemical reactions and pathways resulting in the breakdown of macromolecules that form part of a cell wall.
Identifier: GO:0016998
Synonyms: cellular cell wall macromolecule breakdown; cellular cell wall macromolecule catabolic process; cellular cell wall macromolecule catabolism; cellular cell wall macromolecule degradation
Parent terms: is a macromolecule catabolic process; is a cell wall macromolecule metabolic process
Aspect: biological process
Evidence codes: IDA direct assay; IEA electronic annotation

Genes annotated directly (1):
- LYZ (lysozyme): involved in, IDA PMID:5440837; IEA
